Organism: Homo sapiens
Source: Probes & Drugs

Targets (5):
- MTOR (mechanistic target of rapamycin kinase): inhibitor; biochemical pActivity 7.35
- PIK3CA (phosphatidylinositol-4,5-bisphosphate 3-kinase catalytic subunit alpha): inhibitor; biochemical pActivity 9.3
- PIK3CB (phosphatidylinositol-4,5-bisphosphate 3-kinase catalytic subunit beta): inhibitor; biochemical pActivity 8.43
- PIK3CD (phosphatidylinositol-4,5-bisphosphate 3-kinase catalytic subunit delta): inhibitor; biochemical pActivity 9.15
- PIK3CG (phosphatidylinositol-4,5-bisphosphate 3-kinase catalytic subunit gamma): inhibitor; biochemical pActivity 8.19

Compound: BAY 80-6946
